# resistance to chemicals: decreased (isoflurane)

Organism: Saccharomyces cerevisiae S288C
Source: Saccharomyces Genome Database phenotype annotations

Genes whose perturbation gives this phenotype (4):
- BUL1 (ubiquitin-ubiquitin ligase BUL1): overexpression, classical genetics PMID:10567550
- RRD1 (peptidylprolyl isomerase RRD1): null, classical genetics PMID:19774547
- RSP5 (NEDD4 family E3 ubiquitin-protein ligase): overexpression, classical genetics PMID:10567550
- URE2 (glutathione peroxidase): null, classical genetics PMID:19774547

Parent terms: is a resistance to chemicals: decreased
